microRNA set: leptotene (GO:0000237)
Species: Mus musculus
Database: miEAA, GO Annotations indirect mature

microRNAs (1):
mmu-miR-692
